NRP2 (Homo sapiens): relations recorded in curated interaction databases

NRP2 interacts with ATP1B3 (IntAct/BioGRID) [PMID 26186194, 28514442, 33961781]; BRINP3 (IntAct/BioGRID) [PMID 28514442, 33961781]; C1QA (BioGRID) [PMID 33961781]; CANX (BioGRID) [PMID 35271311]; CCL3 (BioGRID) [PMID 33961781]; CEACAM8 (BioGRID) [PMID 33961781]; COL20A1 (BioGRID) [PMID 33961781]; CSTL1 (BioGRID) [PMID 33961781]; DEFA1 (IntAct/BioGRID) [PMID 28514442]; DEFA1B (IntAct/BioGRID) [PMID 28514442]; DEFA5 (IntAct/BioGRID) [PMID 28514442, 33961781]; DEFB135 (BioGRID) [PMID 33961781]; DISC1 (IntAct) [PMID 31413325]; EZH2 (BioGRID) [PMID 36517590]; FCGR3B (IntAct/BioGRID) [PMID 26186194, 28514442, 33961781]; FLT1 (HPRD) [PMID 11278319]; KLRC3 (BioGRID) [PMID 33961781]; L1CAM (BioGRID) [PMID 25315821]; LYZL1 (IntAct/BioGRID) [PMID 28514442, 33961781]; NAAA (IntAct/BioGRID) [PMID 26186194, 28514442, 33961781]; NRP1 (BioGRID/HPRD) [PMID 9856463, 25315821]; NRSN1 (BioGRID) [PMID 33961781]; NXPH2 (IntAct/BioGRID) [PMID 26186194, 28514442, 33961781]; OR10H2 (BioGRID) [PMID 33961781]; PCDHGB1 (IntAct/BioGRID) [PMID 28514442].
NRP2 interacts with PGF (BIND/HPRD) [PMID 10748121]; PLXNA1 (BioGRID) [PMID 25315821]; PLXNB1 (BioGRID) [PMID 25315821]; PRC1 (BioGRID) [PMID 31586073]; RYK (BioGRID) [PMID 21875946, 33961781]; SCGB2A2 (BioGRID) [PMID 33961781]; SEMA3B (HPRD) [PMID 10196546]; SEMA3C (HPRD) [PMID 9331348]; SEMA3F (BIND/BioGRID/HPRD) [PMID 9883722, 15550623, 17595163]; SEMA4F (HPRD) [PMID 9856463]; SIAE (IntAct/BioGRID) [PMID 26186194, 28514442]; SNX5 (BioGRID) [PMID 35696571]; SNX6 (BioGRID) [PMID 35696571]; ST14 (BioGRID) [PMID 33961781]; ST8SIA3 (IntAct/BioGRID) [PMID 28514442, 33961781]; ST8SIA4 (IntAct/BioGRID) [PMID 28514442, 33961781]; TAFAZZIN (IntAct/BioGRID) [PMID 26186194, 28514442, 33961781]; TGFBR2 (BioGRID) [PMID 21186301]; TGOLN2 (BioGRID) [PMID 35696571]; TMEM169 (BioGRID) [PMID 33961781]; TMPRSS13 (BioGRID) [PMID 33961781]; TRIM67 (BioGRID) [PMID 36215168]; TRIM68 (BioGRID) [PMID 33961781]; TSPAN11 (IntAct/BioGRID) [PMID 28514442, 33961781]; UPK2 (BioGRID) [PMID 33961781].
NRP2 interacts with VEGFA (BIND/DIP/BioGRID/HPRD) [PMID 10748121, 17595163].
NRP2 is in a complex with FLT4 (CORUM) [PMID 16816121]; PLXNA1 (CORUM) [PMID 10520995]; VEGFC (CORUM) [PMID 16816121]; VEGFD (CORUM) [PMID 16816121].